ABAPERIDONE
Homo sapiens, Probes & Drugs

Targets (19):
- DRD3 (dopamine receptor D3): biochemical pActivity 8.27
- HTR1A (5-hydroxytryptamine receptor 1A): biochemical pActivity 7.03
- ADRA2B (adrenoceptor alpha 2B): biochemical pActivity 6.77
- ADRB1 (adrenoceptor beta 1): biochemical pActivity 5.52
- HTR2A (5-hydroxytryptamine receptor 2A): modulator; biochemical pActivity 8.46
- CHRM1 (cholinergic receptor muscarinic 1): biochemical pActivity 5.95
- CHRM3 (cholinergic receptor muscarinic 3): biochemical pActivity 5.95
- SIGMAR1 (sigma receptor chaperone 1): biochemical pActivity 6.31
- ADRA2A (adrenoceptor alpha 2A): biochemical pActivity 6.77
- ADRB2 (adrenoceptor beta 2): biochemical pActivity 5.52
- DRD4 (dopamine receptor D4): cellular pActivity 6.75
- ADRA1A (adrenoceptor alpha 1A): biochemical pActivity 8.62
- CHRM5 (cholinergic receptor muscarinic 5): biochemical pActivity 5.95
- ADRB3 (adrenoceptor beta 3): biochemical pActivity 5.52
- CHRM4 (cholinergic receptor muscarinic 4): biochemical pActivity 5.95
- ADRA2C (adrenoceptor alpha 2C): biochemical pActivity 6.77
- CHRM2 (cholinergic receptor muscarinic 2): biochemical pActivity 5.95
- DRD2 (dopamine receptor D2): modulator; biochemical pActivity 7.84
- DRD1 (dopamine receptor D1): biochemical pActivity 6.62
